Organism: Aspergillus nidulans FGSC A4
Source: Gene Ontology annotations
Aspect: cellular component
Evidence codes: IEA electronic annotation

Genes annotated directly (1):
- ANIA_04917 (protein nudR): located in, IEA

GO term: stress fiber
A contractile actin filament bundle that consists of short actin filaments with alternating polarity, cross-linked by alpha-actinin and possibly other actin bundling proteins, and with myosin present in a periodic distribution along the fiber.
Identifier: GO:0001725
Synonyms: stress fibre
Parent terms: is a actomyosin; is a contractile actin filament bundle
